Organism: Sus scrofa
Source: Gene Ontology annotations
Aspect: cellular component
Evidence codes: IEA electronic annotation

Genes annotated directly: located in, IEA (23):
- A0A287BA99
- ADCY8 (adenylate cyclase 8)
- AP1G1 (adaptor related protein complex 1 subunit gamma 1)
- AP1M1 (adaptor related protein complex 1 subunit mu 1)
- AP1M2 (adaptor related protein complex 1 subunit mu 2)
- AP3B1 (adaptor related protein complex 3 subunit beta 1)
- AP3B2 (adaptor related protein complex 3 subunit beta 2)
- ATP6AP2 (ATPase H+ transporting accessory protein 2)
- ATP6V0A1 (ATPase H+ transporting V0 subunit a1)
- ATP6V0B (ATPase H+ transporting V0 subunit b)
- ATP6V0C (ATPase H+ transporting V0 subunit c)
- ATP6V1A (ATPase H+ transporting V1 subunit A)
- ATP6V1B2 (ATPase H+ transporting V1 subunit B2)
- ATP6V1C1 (ATPase H+ transporting V1 subunit C1)
- ATP6V1D (ATPase H+ transporting V1 subunit D)
- ATP6V1G2 (ATPase H+ transporting V1 subunit G2)
- ATP6V1H (ATPase H+ transporting V1 subunit H)
- CEMIP (cell migration inducing hyaluronidase 1)
- DBNL (drebrin like)
- DENND1A (DENN domain containing 1A)
- NECAP1 (NECAP endocytosis associated 1)
- NECAP2 (NECAP endocytosis associated 2)
- REEP6 (receptor accessory protein 6)

Further genes annotated to more specific terms (28):
- SLC18A3 (solute carrier family 18 member A3)
- AP2B1 (adaptor related protein complex 2 subunit beta 1)
- AFTPH (aftiphilin)
- RASSF9 (Ras association domain family member 9)
- PPP1R21 (protein phosphatase 1 regulatory subunit 21)
- EPN1 (epsin 1)
- AP4B1 (adaptor related protein complex 4 subunit beta 1)
- AP2A2 (adaptor related protein complex 2 subunit alpha 2)
- AP1S1 (adaptor related protein complex 1 subunit sigma 1)
- CLTB (clathrin light chain B)
- AP2M1 (adaptor related protein complex 2 subunit mu 1)
- AP2S1 (adaptor related protein complex 2 subunit sigma 1)
- AP1S3 (adaptor related protein complex 1 subunit sigma 3)
- AP2A1 (adaptor related protein complex 2 subunit alpha 1)
- AP1B1 (adaptor related protein complex 1 subunit beta 1)
- TBC1D5 (TBC1 domain family member 5)
- EPN3 (epsin 3)
- AP1G2 (adaptor related protein complex 1 subunit gamma 2)
- AP1S2 (adaptor related protein complex 1 subunit sigma 2)
- CLBA1 (clathrin binding box of aftiphilin containing 1)
- STON2 (stonin 2)
- EPS15 (epidermal growth factor receptor pathway substrate 15)
- CLINT1 (clathrin interactor 1)
- TYRP1 (tyrosinase related protein 1)
- CLTC (clathrin heavy chain)
- SYNRG (synergin gamma)
- ENTHD1 (ENTH domain containing 1)
- CLTA (clathrin light chain A)

GO term: clathrin-coated vesicle membrane
The lipid bilayer surrounding a clathrin-coated vesicle.
Identifier: GO:0030665
Parent terms: is a coated vesicle membrane; part of clathrin-coated vesicle
Child terms with annotated genes: trans-Golgi network transport vesicle membrane (18); clathrin vesicle coat (29); clathrin-coated endocytic vesicle membrane (11)
